Organism: Homo sapiens
Source: miEAA, NPInter mature

microRNAs (29):
hsa-miR-1179 hsa-miR-181a-3p hsa-miR-181b-5p hsa-miR-181c-3p hsa-miR-181d-5p hsa-miR-190a-5p hsa-miR-190b-5p hsa-miR-200b-3p hsa-miR-200c-3p hsa-miR-302a-3p hsa-miR-3133 hsa-miR-3148 hsa-miR-369-3p hsa-miR-373-3p hsa-miR-376a-5p hsa-miR-421 hsa-miR-4262 hsa-miR-429 hsa-miR-454-3p hsa-miR-520d-3p hsa-miR-524-3p hsa-miR-548x-3p hsa-miR-603 hsa-miR-606 hsa-miR-616-3p
hsa-miR-7-1-3p hsa-miR-7-2-3p hsa-miR-873-5p hsa-miR-888-3p

microRNA set: DNAJB14
